# SETX (senataxin)

Organism: Homo sapiens
Source: TFLink, small- and large-scale evidence

Targets (2815):
ACOT8 PARN SPR TOP1MT CSE1L EEF1D TRAK1 TAOK1 FAM133B GTF3C4 SLC38A6 PGAM1 ZBTB4 ZBTB12 VAMP1 HEATR5A MNS1 ZNF692 PIGB TBC1D2B NRG4 CDCA3 ZNF223 PLEKHG5 GTF3C5
PPM1H ST3GAL2 PRKAG2 TIPIN DECR1 AP3D1 POFUT4 HSPB6 MVD TRIM59 BZW2 BTAF1 MTPN H2AC11 SAV1 PCBP2 TMEM79 ZNF574 PIPOX TIGD6 POFUT2 FAM185A BBS1 NCOA3 SYCE2
GRPEL2 ECHDC1 SMPD4 ALKBH2 H2BC17 MGAT1 WASHC5 DNAJB12 TMEM42 SRGAP3 ACO2 TBCK SLC30A5 POLG2 MRPS7 CCNK HIF1AN GAGE13 PSMD8 ATP7B ATP5MC1 FBXO17 ARHGDIA ZXDC ZNF710
TMEM263 COQ8B NTPCR ZNF691 CYCS ATAD3A TBC1D20 RPS5 CKLF-CMTM1 MSANTD3 CMSS1 PFDN2 MT-CO1 DENR FLYWCH1 ACP6 TMBIM6 VPS28 NUP155 CD300LG PRR13 SMIM26 SLC1A5 ADGRL1 AMN1
DDX47 FADS2 SACM1L RTL5 ITGAE PLBD2 CLTA TMEM230 SMC3 ZNF451 RPS11 ZFYVE27 MUTYH SNX5 KAZALD1 RBM5 MICB ZNF277 IKBIP TTLL11 VMA12 ZC3HAV1L ZNF384 UBE2D2 GTPBP10
PLEKHH3 ERGIC1 TBC1D2 OGFOD3 DNM1L KRIT1 TNFRSF10C TMEM258 AKR1B1 C8orf44 NDUFS2 DCAF13 COTL1 GPRC5B VPS33B MCL1 IL4I1 HNRNPH1 FCF1 NOP10 TPM1 MT-ND1 CAMKMT INTS3 CYREN
ALDH1L1 NUF2 DDIT4 INTS4 SDHAF4 TP53I13 DUSP14 DCAF12 ARAP1 SYNJ2BP-COX16 ADAM11 HTD2 TUT1 PHB2 CEBPZOS DOCK4 HAGH HINT1 UBXN6 ABCB10 STOML2 MRPL47 ARHGAP11A LY6K MAT2A
UTP25 MCM8 SECISBP2 SYNPO FEM1B HERC5 RNASEK NDUFA10 BFSP1 ST3GAL5 THRA PSMA4 PFN4 LRP3 ZFP36L2 SNAPC5 BUB3 CDK13 LYRM7 RPL22L1 VCPIP1 CHD8 TOP2A HECTD3 SGK2
GYS1 TSPAN12 UBALD1 ZNHIT1 PRRG2 RPRD1B TEAD2 GIT1 LAMTOR4 NCOR1 PDAP1 ADAMTSL5 KDM3A TSC2 EVPL KRT18 MT-ND3 MORN5 STK17A LIG4 DCAKD FAM228B SPATA33 SLC2A11 CHCHD6
SNRNP70 TMEM91 ZHX1 THAP11 BBC3 MSH2 FBXL19 ZNF337 FANCG RRP12 ZFHX2 PEX5 ASB6 SRPK2 SEC24A TRMT5 PIP4K2C RASSF4 PHF23 TMEM143 ANXA6 FLII DNAJC4 XRCC5 NSFL1C
ABHD14B ATP5MF PIGC SPIN2B CCT4 ODF2L TMPO PIGO NUDT5 MKKS RRS1 GCC1 OXNAD1 ZNF174 EFCAB5 EXOC5 SRFBP1 FTL PHF19 UBE2M URM1 RPL10 CDH24 ATP6V1F FAM193B
KCTD5 TMEM67 MTHFS SHCBP1 VKORC1 TIPARP PUM3 LENG8 TAOK2 LNP1 TIMM9 PGS1 AHNAK CSTPP1 SERAC1 ITGA3 NOL9 RBM4B WSB2 NUP54 CLK3 ZCCHC9 CCN5 CCNL1 SNX11
PBX1 PDCD7 KRT80 UBR7 FASTKD1 ZBTB20 CCDC127 RAI14 RPLP2 SLC25A51 LIN7B AKAP1 DPP8 TK1 MMP28 MAK16 TACC2 C1orf105 JOSD2 WAC TAS1R1 HSPB1 CNST C2orf81 MCMBP
NUDT13 EEF1G ECH1 ANK3 WDR75 DNAJC25 GCDH RFC5 AK2 RBM34 MYL6 COX14 MLX CAPNS1 U2SURP YKT6 LRRC8B NIP7 HP1BP3 DYRK1B CALM3 PPP4R3B ZNF668 EPRS1 NUP205
WDR18 OSBPL8 ACTMAP CHCHD2 BPGM TPR TFCP2 MRPS5 OPLAH CSHL1 NDRG1 SDCCAG8 CEP128 SDHAF1 GPR21 DDX42 SMG6 AP2S1 ISLR2 ACBD4 COMMD5 PLS1 FHOD1 APBB2 ATG101
PCTP NOC4L CLASP2 TRIM41 ANXA2 ABCA2 VPS37A PSMD9 USO1 PANK2 C22orf23 ATP2A3 CHRNA7 UNG KMT2E STAT3 ARL2 POLR3GL RAB1A GORAB ISG20L2 MT2A SPATA2 BRAP TMEM60
PPIP5K2 ELN ALG5 MISFA EHD1 ZNF143 ZNF23 RPS17 UBE2B C7orf25 ATXN7L3 TUBB4B LAMTOR1 USP39 ZNF12 NAGK ZSWIM7 DDA1 FAM222B GPRIN2 AMBRA1 EIF2D PAAT CHD2 SLC6A6
FAN1 TMEM116 TSEN54 NUDT1 NHERF2 QSOX1 UGP2 PCM1 ADAT1 TNRC6A CKLF PIH1D1 CREB3 FAM219B AP3S2 XTBD1 CATSPERG EMC1 TRMO ADISSP TTLL9 C19orf12 GSTZ1 ATXN7L3B MLLT10
POLR2F CCNJL RPL38 NDUFA12 ZNF180 TRMT10C CHD1L PNPT1 EPM2AIP1 MNAT1 TMEM161B PSMF1 TTC19 RO60 PMS1 SERTAD2 PRKCSH GTPBP8 GRB2 TMEM186 PPP1R13L GBA1 CPSF1 DCTN1 EFNA3
ZFYVE1 NCSTN NCOA2 OXSM JAK2 ANKRD42 PRPF18 ABHD14A-ACY1 BBS10 MYO18A DDX52 TUBG2 ARRB2 MRI1 TEP1 RAB2B KRR1 USP40 MED9 HAVCR2 POLR2K ERH LPCAT4 TYW1B TNFRSF10D
TCAP PDHX RBM39 NOP53 TAMM41 GTF2H3 OTUD6B MAPKAPK5 AGPAT5 GBF1 PCBD2 CAPZA2 ARF6 TVP23C GOT1 ATXN2L SNRPB2 SDCBP RBM18 COQ5 SLC25A37 MAPK8IP3 HDHD5 TRIM46 TROAP
MAN2C1 CHRNB1 SUMO2 MED7 SDHA SNX1 CD2BP2 OSBPL2 PPP1R26 TOPORS DECR2 CCT6B CNOT8 PKD1L2 C19orf47 KIF22 TPCN1 RTF2 PAM16 PECR THOC6 TYW2 MT-CYB SGO1 ABCB9
NFU1 PUS10 RAD51B SEM1 MST1 UROD FCHO1 DELE1 DLD MRPL46 SLC16A6 PIP4K2B AP2A1 PNLIPRP1 PMS2 SYNE2 NUP107 TSSC4 PLCXD2 SPRING PPP4R3A PHOSPHO1 BORCS7-ASMT HSF1 YJU2B
SLC39A3 IFI27L1 ZNF34 YEATS4 TBCB MAP3K10 SLC35B1 GGNBP2 OXA1L CCND3 FKBP10 IL5 MTREX PRRT2 AP4M1 RUVBL2 MAP3K14 VRK1 NGRN SELENOT NUP50 CFAP36 RPL23A HEATR1 TXNL1
OVCA2 SP7 PGAP4 ZNF18 ZNF575 RAB40B U2AF2 SIX5 GFER MTMR9 SCO1 SPRTN MYG1 MEF2A FAM227B ZNF780A PTCD1 PCGF1 ITGB4 DERL1 PHF12 SEC23IP DET1 APAF1 CCDC47
SHMT2 NAE1 SKP2 NOP2 MCM7 ZNF714 KIAA0513 SLC61A1 ZNF773 CIB2 SAMD10 SLC35H1 ALDH1A1 DMKN PRR7 MTRFR NDST1 ACAD10 TMED7 ZNRD2 COMMD1 CIAO3 OPA3 NUDT9 TEFM
PSMC3IP KIAA0586 TIMM22 NDUFC2-KCTD14 MTG2 LIG1 NAA50 MRPL58 NT5C3A TINF2 WDR54 TJP1 FTSJ3 HSPA1L LDHA ABCA3 NKAP RPS27A SPICE1 LENG1 CCDC150 YPEL5 ADRA2A ZNF609 MESD
CCDC191 RBM19 PTDSS2 KRT7 ABCC3 CALM1 CDK5RAP1 IRF2BP1 ERCC1 OPTN FAM187A PDCD11 TTLL5 ENTR1 BCKDHA C1orf74 HIRIP3 RAB33B TOMM7 NUP85 FAM3A UBE2V1 NDUFS7 ANKRD11 MT-ND4
CHLSN SMG5 PSMC5 CCDC163 RBM27 RPS6KB1 TARBP2 DBF4B DHRS7 RAB11A MTHFD2 SLC4A5 NEO1 NDUFAF6 METTL2A KLHL28 FMC1 PRPSAP2 LRRC37B EMC4 DHX29 SCO2 SNX17 NTMT1 CDC25B
FAM91A1 ZNF628 VPS35L COPS3 DAXX TAF12 RNF135 SPTLC2 GOLGA6A REL RNFT2 METTL25B NTNG2 SOCS3 CSK NSL1 MAST1 IL20 SPRY4 GRWD1 ANKHD1-EIF4EBP3 MTHFR R3HDM2 EMSY TRNP1
ATG16L2 CTTN PARD6A ZSCAN32 MPC2 SMG9 GCFC2 POLR1E DNMT3A NPLOC4 USP5 ZNF212 SLC50A1 MDP1 RGS5 MRPL16 WDR37 DPH1 INTS10 HOMER1 SIK3 PTPA DNAJC1 API5 GOT2
SLC41A2 WIPI2 MAP3K3 KAT5 ZNF398 TSNAX-DISC1 MRPL19 PTK2 SMARCAL1 EIF2S2 CLU NPRL2 ASH2L SFRP4 AREL1 GRAMD1A AHSA2P EXT1 ZNF230 ZNF688 CSNK1A1 TMEM68 CNTNAP2 COMMD2 SH3GL3
CDC26 GHDC NET1 WNT2B TMEM105 IL6R CIT EIF3F TSPAN3 HILPDA CERS5 UNC119 RMP64 POT1 RPLP0 UQCR11 TMEM160 CD72 ARL13B GLI4 PSMD12 EPC1 RGS2 GNA12 ALG11
STIP1 PRPF31 SH3YL1 CD44 AJUBA PSMB4 HOXC13 PCNA PYGL DNAJC7 MRPL27 ZNF25 RNASEL DUSP3 CKS1B RIPOR1 AKAP3 MUC6 DTX3L UMAD1 ORMDL1 TEX48 GPAM ENSA ZNF26
NOPCHAP1 HOMER2 CPE COA3 PRC1 ZNF627 UBP1 MARCHF9 RPLP1 BECN1 SNX33 DDX59 C5orf15 HIBADH SLC35B4 CENPP SPEF2 SBNO2 SCAF11 SLC38A9 ZNF839 MCOLN1 PLOD3 STAT6 SGSM3
GCSH CRKL NR4A3 P2RY6 UNC45A RPS10 PHTF2 PREPL TMEM94 PRMT5 IFT172 ARL2-SNX15 CCNT1 SMIM15 ATF7 LACTB VDAC3 CDK1 ACACA NUP214 NQO1 FADS1 PTPN9 MED17 CDK5RAP3
B4GALNT1 SYCE3 PPFIA3 TATDN3 CCDC30 APOOL PLSCR3 NBR1 ZBTB41 SLC33A1 TMEM266 EMC8 GPHRA ANKHD1 SH2B1 AIDA CYB5D2 HSP90B1 HMMR ETFB RTEL1 DCTN3 TXLNA DDX39A RHOT1
UQCC1 TUBA1C GAPVD1 ALDH3A2 GFI1B POLR3F SERPINE1 ATN1 HEXD ARL6IP1 RPL8 CDCA5 RPGRIP1L FA2H CALM2 BIRC5 PROSER3 ZNF620 RECQL5 C1S ETV4 SHQ1 SLC25A28 ZSWIM3 TEX10
TRAFD1 BCL3 STAT2 NDUFA2 STK40 TVP23B ALOX15 SEC61A2 RSPH3 CHMP4A LRWD1 COQ10A SLC39A13 KLHL10 ZNF251 STXBP4 CLIP1 CDKL3 APPBP2 GPN2 IFNGR1 B3GAT3 NF1 KIFC3 PPCDC
PHACTR4 AIMP2 KRCC1 CCDC146 WSB1 ODAD3 IDI1 ZNF280A MPHOSPH10 C2orf42 MEAK7 C17orf75 TMX1 SPCS2 ZNF473 ORAI1 NIT1 SMIM12 TMED2 SEC14L1 MED13 CIAO2A SAMD12 PRDM16 MRPS27
ATP8A1 SEPTIN2 DDX21 MRPS18B CFAP58 RPUSD3 COASY C19orf33 PXN GON7 FLAD1 GPAA1 EIF4A3 NUPR1 DEPTOR ADNP ERCC6L2 KPNB1 PIGH ALKBH5 RPL19 RPP14 AAAS TNRC18 COPA
CENPT NARF ATRN HM13 UBC GPATCH2L RPL39 ALDH16A1 PALB2 CLIP2 SYT5 DVL2 EMG1 EIF2B4 ACVR1C TAF5 TBC1D3H METTL13 CSRNP1 YAE1 RAMAC PDP2 TOX4 TMEM70 HMGB1
CIPC RPL23 PCIF1 LUC7L2 SPTY2D1 RAB5B TARS2 HNRNPAB ZSWIM1 CLN3 CEACAM1 NUDT4 TSR1 TRMT6 SPACA5 THAP10 ANKMY2 MFSD11 NAT10 RNF20 RNF115 MRPS21 DNASE1L2 NOL11 IGF2BP1
UTP6 RSRC1 RAB6A CNIH3 GINS4 ITPR1 DNA2 DSTYK ID1 SLC39A9 YJU2 HAS2 CYRIB ARIH1 SRSF1 RNF38 SHC1 MORN4 EXOC8 RPS19 AKR1B10 ZNF584 SEC11A BRMS1L EMC2
CLASP1 GOLGA8B FAM234A H4C1 ZBED6 NRF1 CYP24A1 DEDD CASC3 HBS1L SRP68 KMT2B KIN TRIM5 COMMD3 LIMA1 KANSL1 NR1D1 NAPG DCAF6 STK4 SSR2 PSMC4 AMD1 NAMPT
WDR45 ERMP1 ARPC5 NDUFA5 CACNA2D4 RCN2 C12orf76 ZC3HC1 ADAP2 SNAP47 NPR1 ZNF879 SLC19A2 NT5DC3 PAPOLA RPS3 MTMR4 RHPN1 ZWINT SCARB1 STT3B PTK6 DDX31 TEX14 NAT9
ISL2 MBTPS1 FTCD RPS24 UQCRQ CEP170 HOXB6 WBP1 OXLD1 RNF139 PDIA4 ERG28 SPPL3 CENPL SCAMP3 SATB2 DNAAF9 MTERF2 MEMO1 KAT14 TMCC3 B3GALNT2 RNFT1 MRM1 ZDHHC12
SPP1 BTF3 ZNF862 LZTS2 GFAP MRPL13 TMUB2 MKRN2 TP53I11 EML2 GAR1 SLC38A12 MS4A6E KLHDC4 RHOF NEK2 NPM1 ZFYVE21 ARPC3 BCL2L1 DPYSL2 DYNLL1 PSMD1 OTUB1 RICTOR
BHMT CLPTM1 TOR1AIP1 TRIB1 ASB3 RBM42 CCT7 MXD3 LSM12 SRCAP PSMB5 GALK1 MAZ MRC2 NOS3 RBM8A ZCCHC2 TRIM27 ARHGAP22 IMPDH1 GPR137C DNAJB9 ACOT7 ZSWIM8 RPTOR
CMC2 NLK RPS10-NUDT3 CUL9 UGDH PAFAH1B3 RPP38 ZCCHC8 TRUB2 SFN CLCC1 TSLIG3C ATF7IP ATP5MC3 ERAL1 TLNRD1 PPM1D PPP1R37 CORO6 HNF1B MTA3 ZNF526 ARHGEF37 KIZ L3HYPDH
SLC16A3 DCBLD2 STUM CFAP61 ACOT2 PRPSAP1 TMEM209 FAH DDX51 USP43 EXOSC5 LINGO1 CFAP54 DNASE1 MFAP3 ZNF57 MLH1 MAPKAP1 SCRN2 DRG2 AAR2 HBP1 PARP9 FITM2 GLCE
RPL13A ZHX1-C8orf76 ZNF592 GSDME TGFB1 CCNF MARCHF3 LOC102723971 EPDR1 MMACHC LGMN BORCS7 PPP1R10 THOC3 KIAA0930 TCHP ERLN BCL2L12 PDCD6 CIC SPTLC1 NUMBL SOCS7 GOLGA5 MOCS2
BLVRB UFC1 COG2 ATP6V1A POLR1G PRKAR1A RIN1 RNASE11 ZNF586 ACY1 GTPBP3 XRCC4 LMAN2 GNS HMOX2 JUP COX6A1 MPI CCDC171 MRPS18C HCFC1 PDK2 MDM4 CARNMT1 CPNE1
EDAR TEDC2 KLC2 CDC6 CDS2 OGFOD2 TBC1D5 PPIH CLDN7 MRPS11 MAP2K3 TAS2R14 STARD3 GTF3C6 SEC61G DEXI ARHGAP27 RFX3 SEC22B PRH1 TMPPE MARS1 ZC2HC1C MTPAP PGBD4
MRPL24 RPA3 TUBB3 CHURC1 DCTN4 FAM114A2 PPM1N PSMD11 EGLN3 DDB2 ZNF200 TDRD10 PGAP3 MYBPC1 EIF2S1 ACCS RNF216 SRSF5 TTC23L TOB1 UBB PAAF1 APH1A HSPA1A ZNF740
NMRAL1 LLPH BPTF POMK C1QBP ABHD10 BCAR3 CDC27 FANCI TSG101 RNF13 RPL37 NLE1 TOP2B TOP3B SLC26A2 MRNIP CEP250 LYPLA1 C8orf76 HNRNPH3 SUPT5H PET117 KAT2A JTB
PTPRH GSS ZNF213 DST PGP ATL1 FAM110A NDUFB5 SETDB1 RBCK1 ATG16L1 LRP12 CEP95 DMAC2 EFR3A LCP2 TGFB1I1 DHX40 LYPD3 MRRF PDE8A IZUMO1 TMEM106B AP3S1 FBXO31
UQCC6 PEX12 TOE1 BLOC1S1 THEM6 LSM5 SP2 SVIP ATIC CAPN2 ZEB1 MKS1 TTL KLHDC1 AARS2 POLR3C SLC39A4 ZNF7 CBX8 WWOX ANKRD17 ANAPC5 PTCD2 CLP1 TOR1A
TSNARE1 GH1 TCEA1 PDCD6IP NFKBIB TRIP11 NEK8 SYNJ2BP WDR24 ITK NASP FAM149B1 GPHRB ARMC7 KCNV1 SRRM5 MYC MEGF9 LRRC28 ONECUT1 RAD52 GPI MIA3 SGK3 DHODH
SLC35A5 VPS33A ZNF385A CREB3L4 CIAPIN1 CNGA4 AKAP11 CYTH2 SNX4 PIK3R2 VGLL4 SARS2 FBXW11 TTLL6 RAB37 ZNF782 BRF2 ATF7IP2 PPP1R21 CARS2 TRUB1 G6PC3 CASKIN2 SERP1 TRPS1
HS3ST3B1 KCTD13 S100A11 LAMTOR2 CNOT4 EIF3B SERTAD3 RAD51D MYNN UVRAG ATP6V1G2-DDX39B SPEF1 CORO7 TMEM184A VDAC2 LMTK3 ODAD1 CCDC83 PTGES3 CDR2L MYPOP PRPF6 AP5M1 DIAPH1 NSMCE1
H3-3A INTS8 GSTO2 JRK AKAP9 LUC7L AFTPH AGBL3 ZNF282 IARS1 TICAM2 DYNC2I1 CLDN23 C2CD5 PSMA1 ZNF721 CDHR3 RBSN MUC12 BRCA1 SFXN2 AKT1S1 ZDHHC9 CDK4 SIRT2
CIBAR1 HRCT1 FUS HGH1 XRRA1 FZD3 CCNE1 ASAP1 CES3 SEL1L2 ZNF274 NAA40 ITPK1 PTPN12 NFE2L1 COPZ1 ZNFX1 EMC7 GLB1 UROS ABRAXAS2 GARS1 RAD50 NDUFA3 SLC2A4
PHPT1 CYC1 RPS27L CDK12 CYGB IKBKE NUDCD2 EID2B EDRF1 SRSF9 MAPK7 THAP8 CENPN NIBAN3 ATP5MK UCHL5 ZNF446 ZNF343 TK2 SAE1 AKAP13 IL34 RNF4 GABARAP NSMCE2
SELENOW LTA4H DOCK5 VAMP4 PCK2 FDXR THTPA PRCC MAP4K5 FHIP1B CSPP1 TFR2 TCF3 STMN3 TICRR MOK SSNA1 ACTN4 VPS41 CNOT7 ZP3 LYPD5 PLAUR HAUS6 POLR3B
TOR4A TRDMT1 ZFYVE26 GABPB1 DDX41 CPSF2 RNF187 GABRB3 MBTPS2 NOSIP RGL1 ANKIB1 CBX5 LRRC37A3 CPNE4 SRRM1 PSMD3 ADPGK ACD RPS6KB2 TASOR2 PLCB1 TAFAZZIN ANKRD26 MPZL1
SCNN1G PAFAH1B2 POU6F1 CCDC43 HSD17B4 CUX1 ASTN2 DENND1A EFTUD2 DHX8 RIOK2 EIF3E NOL4L KIFBP MSL2 ZNF84 SLK MTFR2 DPM3 ANKS6 PSMD5 MAP3K2 MRPS23 AIP LRCH4
FASTKD4 RDM1 POLR3E ADRA1D MITF BLMH C1R TLCD3B SNUPN PMEL CFAP418 MAP3K12 GALNT12 RPL30 SPTBN4 AHCTF1 ZNF461 FRA10AC1 MINDY1 SPG11 EVI5L CALCOCO1 SKIC3 DDX46 CLNS1A
HBM CWF19L2 NRL HIBCH ATP6V1H SGO2 ZNF438 SP1 SMIM5 DPH3 ZNF646 VRK3 ADIPOR2 COX15 BOP1 RNF7 INO80E TTI2 PSTK COQ8A QTRT2 C1D POP4 SPANXB1 SPATA20
TZMP1 EBAG9 H3C1 RNASEH2C PSMB6 PRR4 DYNC1I2 TBC1D17 DUSP16 ZNF112 HID1 MED16 SAMD4A GNPTAB DRC7 PFDN5 MBD4 LDAF1 HAX1 COG1 PAGR1 NRSN2 RBM12 BRI3BP DGAT1
GARIN5A ADAMTS6 BNIP1 PHB1 ITGB1 ANKRD2 TRIM37 DEDD2 AGGF1 GOLGA7 ORMDL2 LUC7L3 THAP5 ATL3 CABIN1 EMC6 CCDC86 ESR2 SLX4IP TATDN1 HNRNPK VIM KATNBL1 GOSR1 RNF111
ARPP19 WDR74 WDR59 MRPS12 INTS2 IPO11 EMC10 TOGARAM1 RNASEK-C17orf49 CDK11B TAB1 FAM182B IFT56 KIFC2 HSD17B12 PLAAT3 CLCF1 IGF1R RBM17 TMED10 EIF1 FBXO24 POM121C LMBRD2 ANAPC7
METTL25 TLL2 PNPLA8 UBE2T TM2D3 ZBED8L NDUFAF5 NMT1 SPINT2 MED24 ISOC2 PXMP2 ZNF655 BSCL2 CHD9 ZDHHC4 ZNF281 VTA1 PRND LARS1 ECD PEX16 GMCL1 SRSF2 ST20
ZSCAN25 SLC52A2 DUS3L SLC2A4RG EXOC3L4 HMGXB3 COX7A2L HERPUD2 YIPF5 ARHGEF28 C15orf40 ASXL1 PSCA NUCLEOLIN ZNF462 WHAMM SAAL1 OXSR1 ASH1L TMEM14A TMEM101 UBN2 LRRC46 MYH9 ABCA5
RSU1 EXOSC8 ZNF580 ADARB1 NDUFB9 COPB2 FSTL5 COQ9 SAMD14 ZNF146 CRLF3 UNC13D EDEM2 GSDMD ISG20 DNTTIP1 BLTP2 LRRC49 FAM161A TAX1BP1 MRPL33 DHX9 PTGES3L NFE2L3 DHX35
EXOC3L1 C12orf60 ZNF250 RPL10A EXOC2 PRR29 RABGGTA EPB41L4A PPP2R5B ACLY SCAMP5 ZNF19 TOMM6 SNF8 MAP1LC3B ZNF219 CHMP1A SLC38A10 GPN3 DTWD1 CLDN12 C20orf96 ARPIN SMARCE1 TNFAIP1
BCCIP TUBA1B POLR3D SUMF1 ZNF182 CTDNEP1 LGALS8 AARSD1 GRN USP17L24 HASPIN RBMS3 ZBBX DPY19L3 CDK18 ITGA7 GOLPH3 TPGS1 MT-ND4L WDR73 CHIC1 GOLPH3L TOMM20 CCDC137 DDX55
DDX27 MLKL ZNF576 ALDOA ZNF79 ARHGAP12 ATP5MJ TMEM132A UEVLD FBXL6 ZNF248 TMEM184B COA4 STK35 PTPN4 FANK1 PSMC1 PEMT SLC39A1 ESPL1 ASPH PPP1R12B NAPEPLD CCAR2 PLEKHG2
TBC1D23 CAPN15 PKM WIPF2 VMP1 PHF5A DHRS7B CRBN SLC16A5 APOL2 CWC25 KIF3A TTC13 HSD17B14 TBC1D16 GPR137B MGME1 TMEM167B UQCC4 LSP1 TMEM9 E2F4 VPS25 ZNF283 VAT1
TRIAP1 UTP23 ZNF133 PCBP4 MRTFB DEFB104A GLTPD2 SYMPK DDX25 PXMP4 HDAC5 S100A13 SSR3 TSPAN10 WDR45B ZFPL1 NDUFB8 RBM12B PSAP ATP5MC2 RAB27A SCRIB FXYD5 NKIRAS2 FANCD2
SYNGR4 ATAD5 OSCAR INSL4 ZNHIT3 SNRPB ATP6V0A1 XRCC3 EEF2K NDUFA8 ATP5MF-PTCD1 HSPA14 SERTAD1 B9D1 DENND1B PLAG1 FAM162A CYB561D2 RPL18 B4GALT4 RBM7 PREX1 AXL INTU PMM2
RMI1 PSMC2 ALAD COPS5 TFEB TUBD1 PHF14 EME1 PAN2 MAD1L1 ASPSCR1 CNIH4 NR2F2 FRMD4B ZNF225 NGDN CIB1 TMEM39A MTBP ABHD4 POMT2 SF3A3 FUZ TRMT1L RNF24
NARS1 RPS16 SEC31B CCDC9 EAPP MRPL45 MTHFSD CDCA4 GCNT3 GAPDH TFB2M KIF18B WDR5B CHMP5 UBE2Z TNS2 LIN37 BTG1 MAP2K6 DDX23 RUSC1 PRMT2IP NGLY1 EFNB1 DDX5
TOR1B DCAF8 AQR HSPB9 SPG21 NUP42 CDC14A ERCC6 RFC2 NANP DNAJA3 OGA SNRPA COMMD4 NAGLU RPRD2 ANKRD18A INPP5K PHLDB3 FAM220A APLP1 PTCD3 SCAMP2 NABP2 ADAM15
ZNF74 TLN1 PNPO TGS1 UBAP2L TMTC2 CCNB1 TSNAX HJV RAB3IL1 SH2D6 ENTPD6 PAF1 CUTC COQ4 ZBTB37 AP3B1 CFAP119 TTI1 NUMA1 KRT8 RPL14 RAB5A BBS9 LYRM9
DAGLB TOB2 TMOD3 DHRS13 EXOSC4 ACBD3 POP7 CHURC1-FNTB RABIF SLC38A1 PHAF1 RTN2 ORC2 THADA KRTCAP2 CDC123 BANF1 HNRNPA1 TM4SF1 PLPBP PEX2 NPHS1 PUF60 MT-ND6 CTR9
C14orf93 PIGT CSAD KMT5C CFAP65 LRRC24 ADCK5 TMEM97 ZNF776 PPP2R5A SPECC1 BRSK1 IK ITGA5 PPAN SRP9 ZFP64 TMEM179B ZNF768 CAMTA2 PMPCA IFT38 C9orf43 KCTD16 PMP22
GDF9 CNTD1 NBPF1 DZANK1 PRUNE1 RALGAPA2 NXT1 FKBP1A FANCL CMC1 ARHGEF17 TARBP1 IFRD1 USP8 TRIP4 RAD9A PI4K2A CRAT PHLDA2 CCAR1 ASB7 DHDDS KHNYN RNF121 NUP62
MPDU1 CLTC FAM24B METAP2 SPRYD3 GRIN2A ANKRD18B ZFAT WFDC3 DESI2 BANP WBP2 TMEM187 PMPCB C1QTNF1 DPF2 NOB1 ODAD4 CTCF CCDC57 XPA ST3GAL1 CYTH1 FASTKD5 TBK1
SPAG5 CREBL2 ZMPSTE24 ZZEF1 LASP1 CBLL1 RNF43 MAN1B1 DYNC2I2 RNF167 NARS2 PRKRA FLRT3 RIC1 CUEDC1 RCC1L SEPTIN9 H2AZ2 ZSCAN22 CEP78 FBL TEN1 LAD1 COA1 ASNS
DTD1 ARAF TRIM47 PSMB3 FAAP100 EXOSC3 KCNN3 JKAMP WDR38 COX5A GLI1 ZNF843 NOL8 METTL2B ATG14 CHMP7 NOP56 ZNF484 LMNTD1 COX4I1 ZNF260 ALOXE3 FEN1 ATP5F1B GSK3A
LRRC23 COMMD3-BMI1 NDUFB1 POLG EXOC6B RPL27 PDIA5 ENDOV ARMH3 CALCOCO2 GSAP P4HB RHBDD2 C19orf53 ZNF286A GIT2 MRPS31 SKIC8 ABHD12 PLPP6 HINT2 MGRN1 MRM2 PIP5KL1 ANAPC2
CCDC174 ENGASE NFKBIL1 TMEM250 SHARPIN MTG1 ACP1 TWNK MSMP RAB1B DCP2 MTCL1 STEAP1 PLXDC1 LRFN4 UBTF CIB4 MINDY2 STK3 HDGF MYO19 LTAP1 FUCA1 RABGAP1 MDH1
VEZF1 PRPF4 ZNF445 MICU2 ARV1 TMEM11 PLD3 IMMT HEXIM2 SPATA31J1 DNAAF5 KBTBD4 MYDGF WBP11 YTHDF3 GIN1 RAB14 WDPCP PPOX ANTKMT LSG1 TOR1AIP2 PGBD3 PDXDC1 TMT1B
HDLBP VCPKMT NOLC1 ZNF565 POLDIP2 WDR25 LONP2 CEACAM7 PTMA ATP6V1G2 SLC25A11 HAUS4 STRADA HSPA5 SWT1 CDYL2 GPR19 SNRPF PBK NDUFS3 RNF10 PITPNM1 KLHL11 TOMM5 TMEM169
CBLN3 ATG3 MNT ATF5 SLC33A2 RAD51C BAG1 SPRYD4 ZNF581 AGBL5 SAP30BP BROX CAPRIN2 JMJD4 ANXA1 AP2B1 CAMSAP2 KRABD2 NFKBIZ TPM3 SUPT4H1 IL23A CUL3 SHKBP1 C1orf35
ANKRD46 SRBD1 TMCC2 EHD2 RBBP9 SPAG7 DDX24 IKZF5 ATF7-NPFF RPN1 FAM117A IDH3A SPHK2 NPTN MRPL53 DNAJC25-GNG10 IPO4 TELO2 POLR2I SIN3A GPRC5C MACROD2 MAFA SRA1 G3BP2
NUTM1 MFGE8 PLK1 C8orf33 TBC1D31 RTEL1-TNFRSF6B SCAF1 LRRC14 CAV2 MRPS9 COG6 RAB40C EIF1AD SULT6B1 FOXA3 MAF1 ECHDC2 TBCD HCFC2 CLHC1 MED6 SMNDC1 FDFT1 HELQ CPSF4
MRPS16 UBOX5 RSBN1L WRAP53 MRPL38 MEPCE TTC33 GEMIN6 MPHOSPH9 RFESD GRK6 SRP54 INAFM1 ZNF354B CP AHCYL2 CISD3 PCGF2 GGA3 GATC GLIS2 PSMD7 KMT2C TBL3 ACOX1
NDUFC2 ETFA PIGW RRP15 ARPC1A S100A2 MRPL12 CD68 DHX33 SRSF7 PPP5C ZBED5 IFITM3 ARSK ABHD14A FAM199X DTL MEGF8 FADD KCTD14 ATXN7L1 CPSF7 TRBV13 LRTOMT ZC3H7A
TMED4 MTAP ZC3H11A NSA2 ACYP1 WDR70 TIA1 POLR1F NME1 E4F1 CCDC59 ZNF510 ZNF770 POLR3A RABAC1 DYNC2LI1 MDC1 TRIM28 SARNP YIPF6 ZNF444 TMEM39B DENND3 ZNF830 ATP6V1D
CYP2R1 ACADSB BPNT1 MAPK6 NSRP1 NUDT4B ZC3H3 KCNC3 KLHL22 KMT5B TRIM32 WDR62 CUTA BFAR PRR14 LARP4 VEZT CHAC2 DNAAF3 ENDOG NDFIP1 TRIM52 PJVK CHORDC1 CSNK1D
KLHL12 PNP GSTA4 PARP2 LHX1 RPS6 SPOP ARHGEF2 INTS7 PIGS ZNF207 THBS4 CRHR1 EFHC1 BTBD18 BET1 ARPIN-AP3S2 HCFC1R1 FTO PFDN1 DNAAF19 PDRG1 MET PTGS2 SRRT
SSH2 BACE1 P3H4 LETMD1 LINS1 KLF4 PSME3 CISD1 SEMA3C C10orf90 MICU1 RAB18 DCTN5 USP2 NME2 SPSB2 THUMPD3 LEMD3 DCAF7 ACSS2 IFT20 SFSWAP POLR1A PLD2 CDNF
SNRPA1 TSACC WASHC4 TFPT PIGBOS1 TAF3 BUD31 UBAP2 PDCD2L COG8 LRRC59 TEPSIN ZC3H13 PSMC3 ANKRD34A SFT2D1 TASP1 CBFA2T2 ELP5 UPK3B RBM14 MUS81 TP53 AEN CLYBL
MED4 ARHGAP11B PDHA1 ZNF232 SUCLG1 PRADC1 MIX23 ODR4 SGSM2 ULK3 POLE3 ELOF1 GDE1 LSM14A AGAP3 TYSND1 ARL14EP WARS1 ZCWPW1 DNAJC2 SLC3A2 PLCB4 GPR137 TACO1 SLC25A32
SDHAF2 CDKL1 CANX TANK WASHC2C TLCD1 CRISPLD1 RPH3AL SEC24C LIPA B9D2 TOR2A BBS5 HOMEZ FRMD8 NUFIP2 RPL18A MAN2A2 SEC23B MX1 GPR37 NOX5 EXD2 TIMM23 DDX60L
ADPRM TMEM140 RAB5C TTC1 SUMF2 FANCC HAUS5 RNF41 TMCO6 RBBP5 POM121 ESF1 RNF19A ATG2A HSPA1B EIF4A1 PUS3 ZNF652 RSL24D1 CORO1C PAFAH2 LGR6 S100A1 TAF2 GDF5
CHRNE ZSWIM9 CCT3 TRAF7 TMEM167A CSMD3 RNF113A DPP9 TXNRD1 MED29 PITPNB FPGS C11orf71 SETD3 HOXB9 DEAF1 GFM2 INTS5 PLK3 ATP6V0D1 TNFRSF10A TBC1D19 LRPPRC DDX56 AKR1B15
UBQLN4 RPS7 PKD1 RAB5IF BRIP1 PCLAF IRF3 AFMID MRPL35 PYGB RARS1 IFT122 RANBP2 KDM2A SLC7A6 ANP32E SSBP1 DKKL1 GARNL3 IMP3 RBBP6 MTFR1 XRN2 EIF3H EIF2B1
TMEM8B ZC3H14 FGD6 PPP2R3B PURA CDKL4 POLR2A HSPA9 PEX13 PPP4C ADM NR1H3 FBF1 AATF TPX2 MRPL10 COX11 CHTOP ZNF3 USPL1 GOSR2 PGK1 PLEC HNRNPUL1 RHPN2
KAT7 RNF123 ATP5PO TBCE FNBP4 ZNF689 PKMYT1 B4GALT1 TXNDC16 MBD1 SLC25A3 PFKFB3 NDUFA9 METTL15 SYNRG KDM8 SIPA1L3 GTF2I GNA13 IRGQ ZDHHC7 SEMA4B ACTB SETD9 SEMA6A
MAP2K7 TRIB3 ZFP1 ATG12 P4HA1 KPNA1 GHRHR ITFG2 HNRNPL C1RL DARS2 LTBP4 MCEE RPL11 ING3
